Organism: Homo sapiens
Source: Harmonizome dataset DISEASES Text-mining Gene-Disease Association Evidence Scores
Set type: disease
Association: gene-disease associations from automated text-mining of biomedical literature
Measurement: association by text-mining

Genes (75):
TSPY1, TSPY3, TSPY10, SRY, AFP, SALL4, POU5F1, ALPP, ALPG, DMRT1, ALPL, RNF139, POU5F1B, KIT, HAUS3, SOX2, WT1, SOX9, GPC3, ELP1, SRD5A2, NR5A1, TSN, PNMA2, KPNA2,
FOXL2, LNPEP, PTHLH, CCL25, ZFY, AVPR2, DHH, GNG8, CSH1, NR0B1, CSH2, LDHA, RNF112, MAGEA4, BRCA1, UPK3A, PROP1, NANOG, ENO2, ST14, ALPI, KRT7, CALB2, HSD17B6, PADI4,
TBX1, CLEC2A, PGM1, PDPN, FGFR2, BRCA2, EPB41, PRL, INHA, SERPINA6, TCL1A, HSD17B1P1, COL4A5, CREM, KRT20, CDH1, SPINK1, AR, DICER1, GATA4, PYY, PGR, ANXA2, GFAP, ESR1

Set: dysgerminoma
A germ cell cancer that derives_from cells that give rise to egg cells. (Human Disease Ontology, DOID_4441)
